# retinitis pigmentosa 45

Organism: Rattus norvegicus
Source: Rat Genome Database disease ontology annotations
Evidence codes: ISO sequence orthology

A retinitis pigmentosa that has material basis in mutation in the CNGB1 gene on chromosome 16q13.

Genes annotated directly (1):
- Cngb1 (cyclic nucleotide gated channel subunit beta 1): ISO from OMIM; ISO from ClinVar PMID:14661080

Identifier: DOID:0110402
Synonyms: CNGB1-RELATED CONDITION; CNGB1-RELATED DISORDERS; CNGB1-RELATED RETINOPATHY; RP45
Parent terms: is a autosomal recessive disease; is a retinitis pigmentosa
